# insulin-resistant diabetes mellitus

Organism: Homo sapiens
Source: Harmonizome dataset HPO Gene-Disease Associations
Set type: phenotype
Association: gene-phenotype associations by mapping disease genes to disease phenotypes
Measurement: association by data aggregation

A type of diabetes mellitus related not to lack of insulin but rather to lack of response to insulin on the part of the target tissues of insulin such as muscle, fat, and liver cells. This type of diabetes is typically associated with increases both in blood glucose concentrations as will as in fasting and postprandial serum insulin levels. (Human Phenotype Ontology, HP_0000831)

Genes (13):
PDX1 LMNA AGPAT2 BSCL2 KCNJ11 PIK3R1 INSR ABCC8 PPARG ZMPSTE24 ZFP57 PPP1R3A ALMS1

Link: http://compbio.charite.de/hpoweb/showterm?id=HP:0000831
